Bone morphogenetic protein 1 (BMP1)
Therapeutic Target Database, literature-reported target

Gene: BMP1
Synonyms: Procollagen C-proteinase; PCP protein; PCOLC; Mammalian tolloid protein; MTld; BMP-1
Class: Peptidase
EC number: EC 3.4.24.19
Function: Induces cartilage and bone formation. May participate in dorsoventral patterning during early development by cleaving chordin (CHRD). Responsible for the proteolytic activation of lysyl oxidase LOX. Cleaves the C-terminal propeptides of procollagen I, II and III.

Drugs by highest clinical status
Investigative: PMID11934595C2 (inhibitor); UK-383367 (inhibitor)
